Organism: Schizosaccharomyces pombe
Source: PomBase single-locus phenotype annotations

Genes whose perturbation gives this phenotype (29):
- rho1 (Rho family GTPase Rho1): rho1+ (wild_type, Overexpression, microscopy) PMID:8887550; rho1-Q64L (amino_acid_mutation, Overexpression, microscopy) PMID:8887550; rho1-G15V (amino_acid_mutation, Overexpression, microscopy) PMID:8887550
- cdc8 (tropomyosin): cdc8-27 (amino_acid_mutation, Not assayed or wild type, microscopy) PMID:20705466
- cdc15 (F-BAR domain protein Cdc15): cdc15deltaSH3 (partial_amino_acid_deletion, Not assayed or wild type, microscopy) PMID:19139265
- fim1 (fimbrin): fim1delta (deletion, microscopy) PMID:20705466
- alg12 (dolichyl-P-Man:Man(7)GlcNAc(2)-PP-dolichyl-alpha-1,6-mannosyltransferase): alg12delta (deletion, microscopy) PMID:23697806
- gas1 (1,3-beta-glucanosyltransferase Gas1): gas1-1 (amino_acid_mutation, Not assayed or wild type, microscopy) PMID:38511077
- cwg2 (geranylgeranyltransferase type 1 beta subunit Cwg2): cwg2-1 (amino_acid_mutation, microscopy) PMID:1828464
- gma12 (Golgi alpha-1,2-galactosyltransferase Gma12): gma12delta (deletion, microscopy) PMID:23697806
- tlg2 (SNARE protein Tlg2): tlg2delta (deletion, microscopy) PMID:23697806
- rud3 (golgin protein Rud3): rud3delta (deletion, microscopy) PMID:23697806
- emc6 (protein Emc6): emc6delta (deletion, microscopy) PMID:23697806
- bgs4 (cell wall and secondary septum 1,6 branched 1,3-beta-glucan synthase catalytic subunit Bgs4): cwg1-1 (unknown, microscopy) PMID:1828464; pbr1-8 (amino_acid_mutation, Not assayed or wild type, microscopy) PMID:34959732
- pob3 (histone H2A-H2B chaperone, FACT complex subunit Pob3): pob3delta (deletion, microscopy) PMID:23697806
- ppk11 (PAK-like kinase Ppk11): ppk11-kd (amino_acid_mutation, Not assayed or wild type, microscopy) PMID:20826805; ppk11delta (deletion, microscopy) PMID:20826805
- mpg1 (mannose-1-phosphate guanyltransferase Mpg1): mpg1+ (wild_type, Knockdown, cell growth assay) PMID:16049679
- hva22 (ER membrane organization protein, HVA22/TB2/DP1 family protein): hva22delta (deletion, microscopy) PMID:37939137
- rlc1 (myosin II regulatory light chain Rlc1): rlc1delta (deletion, microscopy) PMID:11069761; rlc1-981 (unknown, Not assayed or wild type, microscopy) PMID:11069761
- cbf12 (DNA-binding transcription factor, CBF1/Su(H)/LAG-1 family Cbf12): cbf12+ (wild_type, Overexpression, microscopy) PMID:19101542
- rtn1 (reticulon Rtn1): rtn1+ (wild_type, Overexpression, microscopy) PMID:8873452
- sgf73 (SAGA complex deubiquitinating submodule subunit Sgf73): sgf73delta (deletion, microscopy) PMID:23697806
- arp8 (Ino80 complex subunit Arp8): arp8delta (deletion, microscopy) PMID:23697806
- imp2 (F-BAR domain protein Imp2): imp2-deltaSH3 (unknown, Not assayed or wild type, microscopy) PMID:19139265; imp2(N) (partial_amino_acid_deletion, Not assayed or wild type, microscopy) PMID:26776521; imp2(C) (partial_amino_acid_deletion, Not assayed or wild type, microscopy) PMID:26776521; 4 more
- psu1 (beta-glucosidase Psu1): psu1-1 (amino_acid_mutation, Not assayed or wild type, microscopy) PMID:38633868
- cbf11 (DNA-binding transcription factor, CBF1/Su(H)/LAG-1 family Cbf11): cbf11delta (deletion, microscopy) PMID:19101542
- ypa1 (type 2A protein phosphatase regulator): ypa1delta (deletion, microscopy) PMID:23697806
- pvg1 (Golgi pyruvyl transferase Pvg1): pvg1delta (deletion, microscopy) PMID:23697806
- mga2 (IPT/TIG ankyrin repeat-containing transcription regulator): mga2delta (deletion, microscopy) PMID:39652606
- nop52 (Nop52 family nucleolar protein): nop52delta (deletion, microscopy) PMID:23697806
- ldb1 (LIM domain binding protein): ldb1delta (deletion, microscopy) PMID:23697806

Further genes annotated to more specific terms (53):
- ace2 (DNA-binding transcription factor Ace2)
- agn1 (cell wall glucan endo-1,3-alpha-glucosidase Agn1)
- agn2 (glucan endo-1,3-alpha-glucosidase Agn2)
- ags1 (cell wall alpha-1,3-glucan synthase Ags1)
- apl3 (AP-2 adaptor complex subunit Alp3)
- ark1 (aurora kinase)
- arp3 (ARP2/3 actin-organizing complex actin-related protein subunit Arp3)
- bch1 (ChAPs family protein)
- bir1 (survivin Bir1)
- cdc14 (SIN component Cdc14)
- cdc7 (serine/threonine protein kinase SIN pathway Cdc7)
- cdk9 (P-TEFb-associated cyclin-dependent protein kinase Cdk9)
- cfr1 (CHS5-like protein Cfr1)
- clp1 (Cdc14 family protein phosphatase Clp1)
- did4 (ESCRT-III subunit protein DID4)
- eng1 (cell septum surface endo-1,3-beta-glucanase Eng1)
- gef3 (RhoGEF for Cdc42/Rho3/Rho4 (Gef3))
- gpi1 (phosphatidylinositol N-acetylglucosaminyltransferase)
- hcn1 (anaphase-promoting complex TPR lobe accessory factor subunit Hcn1/Apc12)
- hub1 (ubiquitin-like protein modifier Hub1)
- kin1 (MARK/PAR-1 kinase Kin1)
- mac1 (protein Mac1)
- mid2 (septin ring organizing protein)
- mor2 (morphogenesis protein Mor2)
- myo1 (myosin I myo1)
- nak1 (PAK-like kinase Nak1)
- nda3 (beta-1 tubulin)
- pck2 (protein kinase C Pck2)
- pkd2 (plasma membrane TRP-like calcium ion channel Pkd2)
- plo1 (Polo kinase Plo1)
- pmk1 (MAP kinase Pmk1)
- pmr1 (P-type calcium transport ATPase Pmr1)
- rpc25 (DNA-directed RNA polymerase III subunit Rpc25)
- sec8 (exocyst complex subunit Exo4)
- sep1 (DNA-binding forkhead transcription factor Sep1)
- ser1 (phosphoserine aminotransferase)
- sid1 (PAK-like GC kinase Sid1)
- spl1 (tRNA-Pro)
- spn1 (septin Spn1)
- spn3 (mitotic septin Spn3)
- spn4 (septin Spn4)
- SPOM_SPAC607.02C (uncharacterized protein)
- sst4 (ESCRT 0 complex subunit sst4)
- sst6 (ESCRT I complex subunit Vps23)
- trs120 (TRAPP complex subunit Trs120)
- vps20 (ESCRT-III subunit protein VPS20)
- vps25 (ESCRT-II subunit protein VPS25)
- vps28 (ESCRT-I subunit protein VPS28)
- vps32 (ESCRT-III subunit protein Vps32)
- vps36 (ESCRT-II subunit protein VPS36)
- vps4 (AAA family ATPase Vps4)
- wsp1 (actin assembly factor)
- ync13 (Munc family exocytic/endocytic regulator Ync13)

Phenotype: abnormal cell separation after cytokinesis
A cellular process phenotype observed in the vegetative growth phase of the life cycle in which cell separation after cytokinesis is abnormal. Cell separation is the process of physically separating progeny cells after cytokinesis is complete, and involves enzymatic digestion of septum components.
Identifier: FYPO:0000164
Synonyms: abnormal cell separation after cytokinesis during vegetative growth; abnormal mitotic cytokinetic cell separation; abnormal septum digestion after cytokinesis
Parent terms: is a abnormal cellular process during vegetative growth
Child terms with annotated genes: abnormal cell separation after cytokinesis resulting in chained cells (16); abnormal cell separation after cytokinesis resulting in septated cell (28); explosive cytokinetic cell separation resulting in vegetative cell lysis (8); inviable after spore germination, multiple cell divisions, with abnormal cytokinetic cell separation and increased septum thickness (1); decreased rate of cell separation after cytokinesis (4); delayed onset of cell separation after cytokinesis (3); asymmetric cell separation after cytokinesis (1); premature cell separation after cytokinesis (1)
